Organism: Bos taurus
Source: Gene Ontology annotations
Aspect: biological process
Evidence codes: IBA biological aspect of ancestor; IEA electronic annotation; ISS sequence or structural similarity

Genes annotated directly (3):
- E1BJ20: involved in, IBA
- G3MXN8: involved in, IBA
- LOC132343864 (elongin-B-like): involved in, IBA

Genes annotated directly: involved in, IEA (7):
ELOC, KLHDC1, CUL4A, TRPC4AP, FEM1B, CUL2, APPBP2

Genes annotated directly: involved in, ISS; IEA (5):
KLHDC2, FEM1A, FEM1C, DCAF12, KLHDC10

GO term: ubiquitin-dependent protein catabolic process via the C-end degron rule pathway
The chemical reactions and pathways resulting in the breakdown of a protein or peptide covalently tagged with ubiquitin, via the DesCEND (destruction via C-end degron) pathway. In the DesCEND pathway, C-terminal residues (C-end degrons) in substrates are recognized by Cul2-RING and Cul4-RING E3 ligases, whereupon the substrates are linked to ubiquitin and then delivered to the proteasome for degradation. C-end degrons can be present in full-length proteins, truncated proteins or proteolytically cleaved forms.
Identifier: GO:0140627
Synonyms: DesCEND
Parent terms: is a proteasome-mediated ubiquitin-dependent protein catabolic process
